Top 500 downregulated genes for SARS-CoV-2 infection in human limbus from GSE164073
Homo sapiens, Enrichr library COVID-19 Related Gene Sets 2021

Study: GSE164073
Set type: gene sets from coronavirus studies: infection signatures, host interactors and screen hits
Resource: https://maayanlab.cloud/covid19/

Genes (472):
FAM180A, ACTG2, PXDC1, BAIAP2L1, EGLN3, SLC20A2, DDR1, SERPINB2, FER1L6, PPP1R13L, DIO2, CTSS, OSBPL9, MUC1, LLGL2, ITGB2, B3GALT5, TTC9, ADIRF, CEACAM1, PAWR, ANKRD1, FUT3, SLC44A2, FHL1,
GLS, INMT, TINAGL1, ENDOD1, PADI2, ACTG1, EXTL1, SEMA7A, S100A8, CYP26B1, RASSF2, GRAMD2B, SFRP1, DTX4, HSD17B6, RASEF, DIXDC1, KRT19, CTTNBP2NL, TUFT1, HAPLN3, MYH1, MEX3B, PLEKHA7, SERINC2,
DHRS3, SORBS2, CLIC3, RGCC, KLK10, ACAN, CXADR, NEBL, ID3, ID4, ATP6V1C2, SLC38A4, SLC60A1, SPINT1, HOOK1, SLC25A32, ANKH, ITGA8, MFAP3L, GPRC5A, FCHSD2, CORO2A, RUSC2, RAPGEF3, SGMS1,
CDC42BPG, PVR, CEACAM7, OTULINL, SDC1, XDH, ALDH1B1, ACTC1, MAP6, MACC1, PPP1R14A, MFAP5, CDC42EP1, SLC40A1, PRSS22, LIMS2, FSCN1, CORIN, NTRK2, SAMD11, KAZALD1, ATP10A, GPC4, MUC15, NALCN,
ANK3, ACTN1, MEGF6, TES, BCAS1, JPH2, FZD5, RHOB, AMIGO2, PDLIM3, TMEM184A, TACC2, ITIH5, ITGA1, KRT23, LMO7, DACT1, GRB7, DOT1L, SLCO2A1, GNA15, EFHD1, FMN2, CDH1, GEM,
STEAP4, DSG2, TPM2, PTK6, PALM, OBSL1, ALDH1A3, SACK1A, CD55, LTBP3, SCEL, ZSWIM4, CRYBG2, STK38L, NEDD9, FAM3D, BICDL2, MYOM1, KRT15, GRHL2, FZD7, SDC2, SPRR1B, EHF, SLC1A4,
TPD52L1, NR4A1, RBM24, ARHGEF37, SPRR3, TSPAN31, COL10A1, HSPA2, JAM2, MPZL2, TMPRSS13, MAGI1, RAB31, CSRP1, TMPRSS11D, PRSS27, SHROOM3, CFTR, TMC4, SPNS2, PRRG4, CEACAM5, SPHK1, RASGRP2, VAMP8,
SLC6A17, NDRG2, KCNQ1, BLNK, GJA1, DMPK, HSPB7, PTGIS, TMPRSS4, PAX6, FGF7, TC2N, CNN2, GREM2, OXTR, SLC44A4, ARHGEF17, SPCS3, KRT80, NOG, PADI1, ESRP1, RFTN1, MAL2, SSPN,
ELF3, GPRC5C, MSLN, CDS1, C5AR1, F11R, TACSTD2, TNFAIP1, SYTL2, AQP5, LRRFIP2, SLC8A1, TUBB6, ADGRF1, MYH14, CCDC88C, JUP, PDE4B, S100A9, GABRP, MPZL3, ARRDC1, MYO5B, IFITM10, PRSS8,
KRT8, MUC7, CLIC5, FGFR2, TM4SF20, MCAM, KCNK6, MYL12A, PPP1R12B, PDLIM7, HOPX, B4GALNT3, ROGDI, DUSP1, BMP6, NPAS1, TBC1D10A, ALS2CL, RHOBTB1, AQP3, MUC20, SORT1, LMCD1, TRIM29, ATOH8,
WTIP, GRHL3, ESRP2, PSG4, PTGER3, UPK1B, CAPN12, NFYB, HDAC5, RIN2, FILIP1L, RASSF7, MRAS, ALDH4A1, CGN, NBEAL2, RSPO2, AGR2, ITGB8, SERPINA1, CLDN4, UBE2E2, EPN3, FERMT2, DUOX2,
ST14, CYP4F11, MAP2K3, NEXN, SYNGR2, DTD2, ATG9B, EEF1A2, IL1RN, KRT13, DDAH1, MDGA1, MYO5C, ID1, TPM1, PRELP, DSTN, LIPH, PROM2, CTPS1, HSPB6, ADAMTS7, NEGR1, SLC44A3, PGM1,
SMOC1, MSMB, HAS3, HSPA1A, SMOC2, PODN, B3GNT8, DOCK8, SPTBN2, WNT4, LMOD1, SORBS1, TMEM200A, CLVS1, GGT6, RIMKLB, CRYAB, INAVA, SYT15, PCDH1, CNN1, COLGALT2, SCNN1A, TIMP3, DAPP1,
MALL, ADGRE5, GCNT3, NECTIN4, OVOL1, LEP, CHL1, TMEM130, UPK3B, TUBB2A, FXYD3, RNF141, SMAD9, ADARB1, ANO1, WIPF3, B3GNT3, LBH, SLC6A14, KRTAP1-5, RIMS1, CARD11, MERTK, TJP3, ACTN4,
PCDH7, FBLIM1, SOX4, CTSV, SYTL5, AARD, BAMBI, CAMK2N1, FGF1, PICALM, GMNC, VGLL4, JAM3, AP1M2, KRT7, RAI14, VTCN1, PLS3, FZD1, STXBP2, LIMCH1, TMC5, SMAD6, BACE1, OTX1,
ACTB, ADAMTSL4, CALD1, RAMP1, ZNF185, TMEM45B, KRT24, GALNT3, CAPN14, SGK1, PPP1R3C, PTPRU, ATP10B, MYH2, TSC22D1, RAVER2, NUAK1, DHRS9, GADD45B, MYL9, SPINT2, PRAG1, VSIR, NXPH3, SHISA4,
SLPI, KRT18, PSCA, PTGES, ZFAND5, KLF5, NT5C2, EPB41L4A, SCUBE3, WFDC1, NCCRP1, GRHL1, INPP5K, MBOAT1, SCARF2, DUSP4, RABGAP1, SUSD2, EVPL, CFL2, CLDN7, TGFA, SPRYD3, HACD2, MYADM,
SLC25A4, MUC16, CSF2RB, ALDH1A1, NPR3, BDNF, IVL, SHISAL1, LRRC1, PPME1, SLC34A2, TTC22, COL8A2, EPS8L1, WNT7B, CPNE4, CKB, KCTD15, PPFIBP2, LYPD2, CXCL17, DKK2, PFKFB3, RAB11FIP1, CEACAM6,
TMC6, KRT78, TP53I11, PROSER2, ACTA2, LCN2, KRT17, ERBB3, F3, FSTL3, SPRY4, RAB25, INAFM2, FOS, VSIG2, ICAM5, ELN, MUC21, PDLIM5, PIGR, TAGLN, EHD1
